Organism: Mus musculus
Source: miEAA, GO Annotations indirect mature

microRNAs (1):
mmu-miR-324-3p

microRNA set: positive regulation of platelet formation (GO:1905221)
